# aromatic compound biosynthetic process (GO:0019438)

Organism: Drosophila melanogaster
Source: FlyEnrichr library GO Biological Process 2018
Set type: genes annotated to a Gene Ontology biological process

Genes (26):
bw, mal, p, z, sgll, t, v, g, cm, cn, yellow-f2, dor, w, CG31473, kar, CG15343, or, car, st, Rab32, yellow-f, rb, cd, ca, lt,
CG14721
